PC(18:1(11Z)/20:5(5Z,8Z,11Z,14Z,17Z))
Homo sapiens, Harmonizome dataset HMDB Metabolites of Enzymes

Link: http://www.hmdb.ca/metabolites/HMDB08083
Set type: metabolite
Association: protein-metabolite associations by manual literature curation
Measurement: association by literature curation

Genes (77):
ABCB4, APOA5, ARFGAP1, ATP10A, ATP10B, ATP10D, ATP11A, ATP11B, ATP11C, ATP8A1, ATP8A2, ATP8B1, ATP8B2, ATP8B3, ATP8B4, ATP9A, BDH1, CEPT1, CHKA, CHPT1, CLC, LCAT, LPCAT1, LPCAT2, LPCAT3,
LRAT, LYPLA1, LYPLA2, MOGAT2, PCTP, PCYT1A, PCYT1B, PEBP1, PEBP4, PEMT, PITPNA, PITPNB, PITPNM1, PITPNM2, PITPNM3, PLA2G10, PLA2G12A, PLA2G12B, PLA2G15, PLA2G1B, PLA2G2A, PLA2G2C, PLA2G2D, PLA2G2E, PLA2G2F,
PLA2G3, PLA2G4A, PLA2G4B, PLA2G4C, PLA2G4D, PLA2G4E, PLA2G4F, PLA2G5, PLA2G6, PLB1, PLCD3, PLD1, PLD2, PLD3, PLD4, PLD6, PLSCR1, PLSCR2, PLSCR3, PLSCR4, PLSCR5, PLTP, PNPLA6, PTDSS1, SCGB1A1,
SGMS1, SGMS2
